# regulation of osteoblast proliferation (GO:0033688)

Organism: Danio rerio
Source: FishEnrichr library GO Biological Process GeneRIF
Set type: genes linked to the term through PubMed papers that mention both

Genes (9):
dre-mir-182, foxo1a, gpc4, ihha, notch1a, tgfb3, wls, wnt5b, wnt9a
